Organism: Saccharomyces cerevisiae S288C
Source: Saccharomyces Genome Database phenotype annotations

Genes whose perturbation gives this phenotype (7):
- DOT1 (histone methyltransferase DOT1): null, classical genetics, increased length heterogeneity PMID:9755194
- PSY2 (Psy2p): null, classical genetics, telomeres more heterogeneous in size PMID:17323081
- RAP1 (DNA-binding transcription factor RAP1): overexpression, classical genetics, increased heterogeneity in lengths of Y’ telomeres with a fraction of telomeres increasing in length PMID:2225074
- TEL1 (DNA-binding protein kinase TEL1): conditional, classical genetics, permissive temperature (23°C), cells contain an excess of C1-3A repeats, but telomere lengthening does not occur as it does in wt PMID:8649421
- TEL2 (Tel2p): conditional, classical genetics, permissive temperature (23°C), cells contain an excess of C1-3A repeats, but telomere lengthening does not occur as it does in wt PMID:8649421
- TOF1 (Tof1p): null, classical genetics, telomeres more heterogeneous in size PMID:17323081
- WSS1 (metalloendopeptidase WSS1): null, classical genetics, telomeres more heterogeneous in size PMID:17323081

Phenotype: telomere length: abnormal
The average length of telomeres.
